Gene set: COR-L47
Species: Homo sapiens
Database: Enrichr library DepMap WG CRISPR Screens Broad CellLines 2019
Set type: genes whose CRISPR knockout reduces the fitness of a cancer cell line
Resource: https://depmap.org/

Genes (252):
ABHD17A ACTC1 ACTL7A ADAT1 ADPRS ADSS2 AGAP2 ANKRD11 ANKRD54 ANKS6 ANXA2R ARF3 ARID1A ARID3A ARL6IP5 ASCL1 ATIC ATP5F1A ATP5MG AZIN1 BCCIP BEND3 BET1 BIRC6 BRD1
BRMS1 C16orf86 CAB39 CASC3 CCDC106 CCDC116 CCDC137 CCDC144NL CCDC28B CCL16 CCNE2 CCP110 CDYL CHST6 CIAO2A CIROZ CLDN6 CLTB CNMD CNOT10 CNTROB COG6 COL4A1 COX10 CPAMD8
CRAMP1 CRIPT CS CTAGE9 CTDNEP1 CTNNBIP1 CYB5R4 CYP4F11 DCAF6 DDX19B DFFB DGCR8 DMKN DNAJA1 DPF2 DTD2 E2F1 ECPAS ECT2L EFR3B EPC2 ERC1 ERMN FAM181A FEV
FLII FOXA2 FOXD3 FPGS FSAF1 FUBP1 GABPB1 GFPT1 GGA3 GNAQ GOLGA6D GOLGA6L10 GOLGA6L6 GPATCH1 GPC1 GPR137 GPR155 GPR68 H1-3 H1-4 H2BC18 H2BC3 HCRTR1 HLA-G HNRNPA1L2
HOMER3 HS6ST3 HSD11B2 IL24 INTS12 IRS2 KBTBD2 KLF7 KMT2C KMT2D KPNA6 KRT17 KRT18 KRT20 KRT6A KRTAP10-8 KRTAP5-9 KRTDAP LCN10 LENG1 LILRB2 LRP1 LSM10 LTB4R LYPD2
MAP3K20 MARCKSL1 MAST3 MCTP1 MED31 MEN1 METTL25 MIB1 MIDN MITD1 MMP17 MOK MRPL23 MRPL37 MRPL51 MRTFA MYCBP MYT1L NABP2 NAMPT NAPRT NCDN NDRG2 NDUFA9 NDUFB9
NDUFS3 NEK2 NINJ1 NME2 NOCT NPC1L1 NRBF2 NSRP1 NUGGC NXT1 ODAD1 OGFR OR10C1 OR4N2 OR8A1 OVCA2 PFAS PFDN4 PGP PGRMC2 PIGH PIP5K1A PLCB4 POLQ PPFIA1
PPHLN1 PPME1 PRAMEF17 PRKAR1A PROCA1 PRODH PROX2 PTAR1 PTMA PTP4A2 RAB10 RAB18 RAC3 RELA RFC1 RFFL RGPD4 RILPL2 RNF26 ROR2 RPS10 SERPINA6 SFR1 SLC26A8 SLC2A1
SLC35G6 SLC38A11 SLC3A2 SLC7A1 SMAD6 SMARCA4 SMCHD1 SOX2 SPACA7 SPAG5 SPMIP3 SPOCD1 STMN1 SULT6B1 TAF12 TAF13 TBC1D29P TBP TEKT2 TEPSIN TEX29 TMC8 TMEM127 TMEM169 TMEM240
TMEM97 TNS3 TRIM41 TRIM65 TSSK3 TWF1 UBE2Q1 UCN UMPS UROS VCPIP1 VPS54 WDR54 WDR88 YPEL1 ZC3H11A ZC3HC1 ZCCHC17 ZDHHC7 ZFP57 ZFYVE21 ZNF133 ZNF134 ZNF17 ZNF335
ZNF593 ZNRD2
